Disease: Ohdo syndrome, SBBYS variant
Species: Mus musculus
Database: Alliance of Genome Resources disease annotations
Description: A Ohdo syndrome that is characterized by blepharophimosis, ptosis and intellectual disability and that has material basis in heterozygous mutation in the KAT6B gene on chromosome 10q22.
Identifier: DOID:0060290
Synonyms: blepharophimosis and mental retardation syndrome, Say-Barber-Biesecker-Young-Simpson type; blepharophimosis-intellectual deficit syndrome, Say-Barber-Biesecker-Young-Simpson type; blepharophimosis - intellectual disability syndrome; blepharophimosis-intellectual disability syndrome, SBBYS type; mental retardation-unusual facies-hypothyroidism; Ohdo Syndrome, Say-Barber-Biesecker Variant
Parent terms: is a congenital hypothyroidism; is a Ohdo syndrome; is a Facies; is a Joint Instability
Evidence codes: IEA electronic annotation

Associated genes (1):
- Kat6b (K(lysine) acetyltransferase 6B): implicated via orthology, IEA based on KAT6B (Hsa)
